# Gallbladder Disease 1

Organism: Rattus norvegicus
Source: Rat Genome Database disease ontology annotations
Evidence codes: ISO sequence orthology; ISS sequence or structural similarity

Genes annotated directly (2):
- Abcb4 (ATP binding cassette subfamily B member 4): ISO from ClinVar PMID:11313316; ISS from MouseDO; ISO from OMIM; 1 more
- Pot1 (protection of telomeres 1): ISO PMID:28643740

Identifier: DOID:9004618
Synonyms: CHOLELITHIASIS, LOW PHOSPHOLIPID-ASSOCIATED; GBD1; LPAC
Parent terms: is a gallbladder disease; is a Gallstones
